# autosomal recessive chronic granulomatous disease 5

Organism: Rattus norvegicus
Source: Alliance of Genome Resources disease annotations
Evidence codes: IEA electronic annotation

A chronic granulomatous disease characterized by autosomal recessive inheritance that has material basis in mutation in the CYBC1 gene on chromosome 17q25.

Associated genes (1):
- Cybc1 (cytochrome b-245 chaperone 1): implicated via orthology, IEA based on CYBC1 (Hsa)

Identifier: DOID:0070368
Synonyms: CGD5; chronic granulomatous disease due to CYBC1 deficiency
Parent terms: is a autosomal recessive disease; is a chronic granulomatous disease
